# metatropic dysplasia

Organism: Homo sapiens
Source: Alliance of Genome Resources disease annotations
Evidence codes: IAGP association of genotype and phenotype

A spondyloepimetaphyseal dysplasia characterized by short limbs with limitation and enlargement of joints, usually severe and progressive kyphoscoliosis, severe platyspondyly, and severe metaphyseal enlargement that has material basis in heterozygous mutation in the TRPV4 gene on chromosome 12q24.11.

Associated genes (1):
- TRPV4 (transient receptor potential cation channel subfamily V member 4): implicated, IAGP

Identifier: DOID:0111514
Synonyms: metatrophic dysplasia; metatropic dwarfism; metatropic dysplasia 1; metatropic dysplasia type 1
Parent terms: is a autosomal dominant disease; is a spondyloepimetaphyseal dysplasia; is a Dwarfism
